# intrinsic apoptotic signaling pathway in response to endoplasmic reticulum stress

Organism: Xenopus laevis
Source: Gene Ontology annotations
Aspect: biological process
Evidence codes: ISS sequence or structural similarity

The series of molecular signals in which an intracellular signal is conveyed to trigger the apoptotic death of a cell. The pathway is induced in response to a stimulus indicating endoplasmic reticulum (ER) stress, and ends when the execution phase of apoptosis is triggered. ER stress usually results from the accumulation of unfolded or misfolded proteins in the ER lumen.

Genes annotated directly (2):
- bag6.S (BAG cochaperone 6 S homeolog): acts upstream of or within, ISS
- bag6.L (BAG cochaperone 6 L homeolog): acts upstream of or within, ISS

Identifier: GO:0070059
Synonyms: apoptosis in response to ER stress; apoptosis triggered by ER stress; endoplasmic reticulum stress-induced apoptosis; ER stress-induced apoptosis; intrinsic apoptotic signaling pathway induced by endoplasmic reticulum stress
Parent terms: is a response to endoplasmic reticulum stress; is a intrinsic apoptotic signaling pathway
